# muscular dystrophy, duchenne

Organism: Homo sapiens
Source: Harmonizome dataset GAD Gene-Disease Associations
Set type: disease
Association: gene-disease associations curated from genetic association studies
Measurement: genetic association by data aggregation from genome-wide association and other genetic association studies

A muscular dystrophy that has_material_basis_in X-linked disease caused by mutations in the DMD gene found on the X chromosome. It is characterized by rapidly progressing muscle weakness and muscle atrophy initially involving the lower extremities and eventually affecting the whole body. It affects males whereas females can be carriers. The symptoms start before the age of six and may appear at infancy. (Human Disease Ontology, DOID_11723)

Genes (5):
- DMD (dystrophin)
- SPP1 (secreted phosphoprotein 1)
- HLA-A (major histocompatibility complex, class I, A)
- HLA-DRB1 (major histocompatibility complex, class II, DR beta 1)
- HLA-B (major histocompatibility complex, class I, B)
